Organism: Caenorhabditis elegans
Source: Gene Ontology annotations
Aspect: molecular function
Evidence codes: IBA biological aspect of ancestor

Genes annotated directly (1):
- C13F10.5 (SAYSvFN domain-containing protein): enables, IBA

GO term: UFM1-modified protein reader activity
A molecular adaptor recognizes and binds a target protein containing a UFM1 modification and brings the target protein into contact with another protein to allow those proteins to function in a coordinated way.
Identifier: GO:0141185
Synonyms: UFM1 modified protein reader activity; UFM1-dependent protein binding
Parent terms: is a ubiquitin-like protein reader activity
